Structure: gustatory sensory organ
Species: Drosophila melanogaster
Database: Alliance of Genome Resources curated wild-type expression
Description: Any sense organ that is capable of some detection of chemical stimulus that is part of sensory perception of taste.
Identifier: FBbt:00005159
Parent terms: is a chemosensory sensory organ; part of gustatory system
Child terms with annotated genes: dorsal organ (12); labellar taste peg (11); taste bristle (82)

Genes expressed here (6):
- anox (anorexia): (larval stage, in situ reporter) PMID:21917925
- Desi (Desiccate): (second instar larval stage, in situ reporter); (pupal stage P6, in situ reporter); 2 more
- dsx (doublesex): (adult stage, in situ reporter) PMID:20454565
- Gr5a (Gustatory receptor 5a): (adult stage, RNA in situ) PMID:10884225
- pros (prospero): (adult stage, in situ reporter) PMID:9592110
- Root (Rootletin): (embryonic stage 12, RNA in situ) PMID:26140210

Further genes annotated to more specific terms (88):
- Obp56d (Odorant-binding protein 56d)
- Gr59b (Gustatory receptor 59b)
- Gr36c (Gustatory receptor 36c)
- Gr22d (Gustatory receptor 22d)
- Obp49a (Odorant-binding protein 49a)
- Gr22b (Gustatory receptor 22b)
- Gr98d (Gustatory receptor 98d)
- ppk13 (pickpocket 13)
- Obp83cd (Odorant-binding protein 83cd)
- Gr57a (Gustatory receptor 57a)
- Gr64f (Gustatory receptor 64f)
- Gr32a (Gustatory receptor 32a)
- ppk11 (pickpocket 11)
- Gr66a (Gustatory receptor 66a)
- Gr61a (Gustatory receptor 61a)
- eyg (eyegone)
- Gr58b (Gustatory receptor 58b)
- Ir56d (Ionotropic receptor 56d)
- Gr98c (Gustatory receptor 98c)
- Gr8a (Gustatory receptor 8a)
- spas (spastin)
- Galphaq (G protein alpha subunit q)
- Obp57c (Odorant-binding protein 57c)
- Gr28b (Gustatory receptor 28b)
- Dll (Distal-less)
- Gr92a (Gustatory receptor 92a)
- Gr43a (Gustatory receptor 43a)
- Gr39a (Gustatory receptor 39a)
- TrpA1 (Transient receptor potential cation channel A1)
- Gr2a (Gustatory receptor 2a)
- Gr64c (Gustatory receptor 64c)
- trpl (transient receptor potential-like)
- Gr36a (Gustatory receptor 36a)
- Or74a (Odorant receptor 74a)
- Ir11a (Ionotropic receptor 11a)
- Gr89a (Gustatory receptor 89a)
- ppk28 (pickpocket 28)
- Gr22e (Gustatory receptor 22e)
- Mvl (Malvolio)
- Gr47a (Gustatory receptor 47a)
- Gr33a (Gustatory receptor 33a)
- Obp56e (Odorant-binding protein 56e)
- nompC (no mechanoreceptor potential C)
- Gr64b (Gustatory receptor 64b)
- Gr36b (Gustatory receptor 36b)
- Obp19d (Odorant-binding protein 19d)
- Gr98b (Gustatory receptor 98b)
- Galphas (G protein alpha subunit s)
- Ir25a (Ionotropic receptor 25a)
- Gr22f (Gustatory receptor 22f)
- Obp57e (Odorant-binding protein 57e)
- CheB38c (Chemosensory protein B 38c)
- Gr39b (Gustatory receptor 39b)
- toe (twin of eyg)
- Ir56a (Ionotropic receptor 56a)
- Gr93b (Gustatory receptor 93b)
- dpr1 (defective proboscis extension response 1)
- Ir60c (Ionotropic receptor 60c)
- Ir7c (Ionotropic receptor 7c)
- Gr64e (Gustatory receptor 64e)
- Obp19b (Odorant-binding protein 19b)
- CheB42a (Chemosensory protein B 42a)
- js (jiangshi)
- Gr68a (Gustatory receptor 68a)
- Gr59a (Gustatory receptor 59a)
- Ret (Ret oncogene)
- Obp56g (Odorant-binding protein 56g)
- Gr93a (Gustatory receptor 93a)
- Ir94e (Ionotropic receptor 94e)
- Obp57d (Odorant-binding protein 57d)
- Gr59d (Gustatory receptor 59d)
- Gr22c (Gustatory receptor 22c)
- Ir76b (Ionotropic receptor 76b)
- Ir56b (Ionotropic receptor 56b)
- Gr59c (Gustatory receptor 59c)
- Gr28a (Gustatory receptor 28a)
- lncRNA:sphinx (long non-coding RNA:sphinx)
- Ir47a (Ionotropic receptor 47a)
- Eaat2 (Excitatory amino acid transporter 2)
- Poxn (Pox neuro)
- Ir94b (Ionotropic receptor 94b)
- ppk10 (pickpocket 10)
- ppk19 (pickpocket 19)
- Obp57b (Odorant-binding protein 57b)
- Ir60d (Ionotropic receptor 60d)
- CheB93a (Chemosensory protein B 93a)
- Ir7a (Ionotropic receptor 7a)
- fuss (fussel)
